Organism: Drosophila melanogaster
Source: Alliance of Genome Resources curated wild-type expression (part 2 of 4)

Genes expressed here, continued:
- CG5160: (embryonic stage 14, RNA in situ); (embryonic stage 16, RNA in situ); 2 more
- CG5235: (embryonic stage 14, RNA in situ); (embryonic stage 15, RNA in situ); 2 more
- CG5282: (embryonic stage 16, RNA in situ); (embryonic stage 14, RNA in situ); 2 more
- CG5355: (embryonic stage 15, RNA in situ); (embryonic stage 13, RNA in situ); 2 more
- CG5359: (embryonic stage 14, RNA in situ); (embryonic stage 16, RNA in situ); 2 more
- CG5498: (embryonic stage 13, RNA in situ); (embryonic stage 14, RNA in situ); 2 more
- CG5510: (embryonic stage 15, RNA in situ); (embryonic stage 13, RNA in situ); 2 more
- CG5641: (embryonic stage 14, RNA in situ); (embryonic stage 13, RNA in situ); 2 more
- CG5913 (uncharacterized protein): (embryonic stage 13, RNA in situ); (embryonic stage 15, RNA in situ); 2 more
- CG6044: (embryonic stage 15, RNA in situ); (embryonic stage 16, RNA in situ); 2 more
- CG6126: (embryonic stage 15, RNA in situ); (embryonic stage 14, RNA in situ); 2 more
- CG6178: (embryonic stage 16, RNA in situ); (embryonic stage 13, RNA in situ); 2 more
- CG6254: (embryonic stage 15, RNA in situ); (embryonic stage 16, RNA in situ); 2 more
- CG6329: (embryonic stage 14, RNA in situ); (embryonic stage 15, RNA in situ); 2 more
- CG6340: (embryonic stage 13, RNA in situ); (embryonic stage 14, RNA in situ); 2 more
- CG6418: (embryonic stage 16, RNA in situ); (embryonic stage 14, RNA in situ); 2 more
- CG6495: (embryonic stage 16, RNA in situ); (embryonic stage 15, RNA in situ); 2 more
- CG6654: (embryonic stage 14, RNA in situ); (embryonic stage 15, RNA in situ); 2 more
- CG6693: (embryonic stage 14, RNA in situ); (embryonic stage 16, RNA in situ); 2 more
- CG6765: (embryonic stage 14, RNA in situ); (embryonic stage 13, RNA in situ); 2 more
- CG6766: (embryonic stage 16, RNA in situ); (embryonic stage 14, RNA in situ); 2 more
- CG6791: (embryonic stage 15, RNA in situ); (embryonic stage 16, RNA in situ); 2 more
- CG6983: (embryonic stage 15, RNA in situ); (embryonic stage 14, RNA in situ); 2 more
- CG7058: (embryonic stage 16, RNA in situ); (embryonic stage 13, RNA in situ); 2 more
- CG7065: (embryonic stage 13, RNA in situ); (embryonic stage 16, RNA in situ); 2 more
- CG7071: (embryonic stage 15, RNA in situ); (embryonic stage 13, RNA in situ); 2 more
- CG7101: (embryonic stage 15, RNA in situ); (embryonic stage 14, RNA in situ); 2 more
- CG7156: (embryonic stage 14, RNA in situ); (embryonic stage 13, RNA in situ); 2 more
- CG7272: (embryonic stage 13, RNA in situ); (embryonic stage 15, RNA in situ); 2 more
- CG7369: (embryonic stage 16, RNA in situ); (embryonic stage 14, RNA in situ); 2 more
- CG7379: (embryonic stage 14, RNA in situ); (embryonic stage 13, RNA in situ); 2 more
- CG7565: (embryonic stage 16, RNA in situ); (embryonic stage 13, RNA in situ); 2 more
- CG7656: (embryonic stage 14, RNA in situ); (embryonic stage 16, RNA in situ); 2 more
- CG8036: (embryonic stage 15, RNA in situ); (embryonic stage 14, RNA in situ); 2 more
- CG8142: (embryonic stage 15, RNA in situ); (embryonic stage 16, RNA in situ); 2 more
- CG8149: (embryonic stage 15, RNA in situ); (embryonic stage 16, RNA in situ); 2 more
- CG8152: (embryonic stage 14, RNA in situ); (embryonic stage 15, RNA in situ); 2 more
- CG8209: (embryonic stage 14, RNA in situ); (embryonic stage 15, RNA in situ); 2 more
- CG8245: (embryonic stage 13, RNA in situ); (embryonic stage 15, RNA in situ); 2 more
- CG8298: (embryonic stage 13, RNA in situ); (embryonic stage 14, RNA in situ); 2 more
- CG8321: (embryonic stage 13, RNA in situ); (embryonic stage 14, RNA in situ); 2 more
- CG8478: (embryonic stage 13, RNA in situ); (embryonic stage 15, RNA in situ); 2 more
- CG8726: (embryonic stage 15, RNA in situ); (embryonic stage 16, RNA in situ); 2 more
- CG8818: (embryonic stage 13, RNA in situ); (embryonic stage 14, RNA in situ); 2 more
- CG8861: (embryonic stage 15, RNA in situ); (embryonic stage 13, RNA in situ); 2 more
- CG8944: (embryonic stage 13, RNA in situ); (embryonic stage 16, RNA in situ); 2 more
- CG9098: (embryonic stage 13, RNA in situ); (embryonic stage 14, RNA in situ); 2 more
- CG9135: (embryonic stage 13, RNA in situ); (embryonic stage 15, RNA in situ); 2 more
- CG9346: (embryonic stage 16, RNA in situ); (embryonic stage 13, RNA in situ); 2 more
- CG9368: (embryonic stage 14, RNA in situ); (embryonic stage 15, RNA in situ); 2 more
- CG9395: (embryonic stage 13, RNA in situ); (embryonic stage 16, RNA in situ); 2 more
- CG9485: (embryonic stage 16, RNA in situ); (embryonic stage 14, RNA in situ); 2 more
- CG9588: (embryonic stage 13, RNA in situ); (embryonic stage 14, RNA in situ); 2 more
- CG9609 (uncharacterized protein): (embryonic stage 16, RNA in situ); (embryonic stage 15, RNA in situ); 2 more
- CG9636: (embryonic stage 13, RNA in situ); (embryonic stage 15, RNA in situ); 2 more
- CG9667: (embryonic stage 14, RNA in situ); (embryonic stage 15, RNA in situ); 2 more
- CG9705: (embryonic stage 13, RNA in situ); (embryonic stage 16, RNA in situ); 2 more
- CG9795: (embryonic stage 15, RNA in situ); (embryonic stage 14, RNA in situ); 2 more
- CG9992: (embryonic stage 15, RNA in situ); (embryonic stage 14, RNA in situ); 2 more
- ChAT: (embryonic stage 15, RNA in situ); (embryonic stage 16, RNA in situ); 2 more
- Chi: (embryonic stage 14, RNA in situ); (embryonic stage 13, RNA in situ); 2 more
- chif: (embryonic stage 14, RNA in situ); (embryonic stage 15, RNA in situ); 2 more
- chinmo: (embryonic stage 13, RNA in situ); (embryonic stage 14, RNA in situ); 3 more
- chk (chaski): (embryonic stage 13, RNA in situ); (embryonic stage 16, RNA in situ); 2 more
- chm (chameau): (embryonic stage 13, RNA in situ); (embryonic stage 16, RNA in situ); 2 more
- chn: (embryonic stage 15, RNA in situ) PMID:17672901; (embryonic stage 16, RNA in situ); 3 more
- Chrac-16: (embryonic stage 13, RNA in situ); (embryonic stage 14, RNA in situ); 2 more
- chrb: (embryonic stage 14, RNA in situ); (embryonic stage 16, RNA in situ); 2 more
- Chro: (embryonic stage 15, RNA in situ); (embryonic stage 16, RNA in situ); 2 more
- ChT: (embryonic stage 14, RNA in situ); (embryonic stage 16, RNA in situ); 2 more
- cib: (embryonic stage 13, RNA in situ); (embryonic stage 14, RNA in situ); 2 more
- Cip4: (embryonic stage 13, RNA in situ); (embryonic stage 16, RNA in situ); 2 more
- Cipc (Clock interacting protein circadian): (embryonic stage 16, RNA in situ); (embryonic stage 14, RNA in situ); 2 more
- ClC-a: (embryonic stage 16, RNA in situ); (embryonic stage 14, RNA in situ); 2 more
- ClpP: (embryonic stage 14, RNA in situ); (embryonic stage 15, RNA in situ); 2 more
- cmb: (embryonic stage 14, RNA in situ); (embryonic stage 13, RNA in situ); 2 more
- cmpy: (embryonic stage 13, RNA in situ); (embryonic stage 15, RNA in situ); 2 more
- CNBP: (embryonic stage 14, RNA in situ); (embryonic stage 15, RNA in situ); 2 more
- Cnep1r2: (embryonic stage 14, RNA in situ); (embryonic stage 13, RNA in situ); 2 more
- cnn: (embryonic stage 13, RNA in situ); (embryonic stage 16, RNA in situ); 2 more
- comm: (embryonic stage 15, RNA in situ); (embryonic stage 14, RNA in situ); 2 more
- comt (comatose): (embryonic stage 16, RNA in situ); (embryonic stage 13, RNA in situ); 2 more
- Con: (embryonic stage 14, RNA in situ) PMID:1363542
- Coq8: (embryonic stage 15, RNA in situ); (embryonic stage 14, RNA in situ); 2 more
- corto: (embryonic stage 15, RNA in situ); (embryonic stage 13, RNA in situ); 2 more
- COX5B (Cytochrome c oxidase subunit 5B): (embryonic stage 15, RNA in situ); (embryonic stage 13, RNA in situ); 2 more
- Cp190: (embryonic stage 13, RNA in situ); (embryonic stage 15, RNA in situ); 2 more
- Cph: (embryonic stage 15, RNA in situ); (embryonic stage 16, RNA in situ); 2 more
- Cpsf100: (embryonic stage 16, RNA in situ); (embryonic stage 13, RNA in situ); 2 more
- Cpsf5: (embryonic stage 16, RNA in situ); (embryonic stage 14, RNA in situ); 2 more
- Cpsf6: (embryonic stage 14, RNA in situ); (embryonic stage 13, RNA in situ); 2 more
- Cpsf73: (embryonic stage 13, RNA in situ); (embryonic stage 14, RNA in situ); 2 more
- Crg-1: (embryonic stage 13, RNA in situ); (embryonic stage 16, RNA in situ); 2 more
- crm: (embryonic stage 13, RNA in situ); (embryonic stage 14, RNA in situ); 2 more
- CRMP: (embryonic stage 14, RNA in situ); (embryonic stage 15, RNA in situ); 2 more
- crol: (embryonic stage 14, RNA in situ); (embryonic stage 16, RNA in situ); 2 more
- crp (cropped): (embryonic stage 15, RNA in situ); (embryonic stage 16, RNA in situ); 2 more
- cry: (embryonic stage 16, RNA in situ); (embryonic stage 15, RNA in situ); 2 more
- CSN1b: (embryonic stage 16, RNA in situ); (embryonic stage 13, RNA in situ); 2 more
- CSN3: (embryonic stage 14, RNA in situ); (embryonic stage 15, RNA in situ); 2 more
- ct: (embryonic stage 13, RNA in situ); (embryonic stage 14, RNA in situ); 2 more
- CTCF: (embryonic stage 15, RNA in situ); (embryonic stage 13, RNA in situ); 2 more
- CtIP: (embryonic stage 15, RNA in situ); (embryonic stage 16, RNA in situ); 2 more
- ctp: (embryonic stage 16, RNA in situ); (embryonic stage 13, RNA in situ); 2 more
- Ctps: (embryonic stage 14, RNA in situ); (embryonic stage 13, RNA in situ); 2 more
- Ctr9: (embryonic stage 16, RNA in situ); (embryonic stage 13, RNA in situ); 2 more
- CtsL1: (embryonic stage 15, RNA in situ); (embryonic stage 16, RNA in situ); 2 more
- Cul3: (embryonic stage 16, RNA in situ); (embryonic stage 13, RNA in situ); 2 more
- cyc: (embryonic stage 16, RNA in situ); (embryonic stage 13, RNA in situ); 2 more
- CycA: (embryonic stage 15, RNA in situ); (embryonic stage 14, RNA in situ); 2 more
- CycB: (embryonic stage 13, RNA in situ); (embryonic stage 16, RNA in situ); 2 more
- CycB3: (embryonic stage 14, RNA in situ); (embryonic stage 16, RNA in situ); 2 more
- CYLD: (embryonic stage 12, immunohistochemistry) PMID:17553907; (embryonic stage 14, immunohistochemistry) PMID:17553907; 1 more
- cyp33: (embryonic stage 15, RNA in situ); (embryonic stage 14, RNA in situ); 2 more
- Cyp4g15: (embryonic stage 13, RNA in situ); (embryonic stage 15, RNA in situ); 2 more
- Cyt-c-p: (embryonic stage 13, RNA in situ); (embryonic stage 14, RNA in situ); 2 more
- D: (embryonic stage 11, immunohistochemistry) PMID:10753518; (embryonic stage 13, immunohistochemistry) PMID:10753518; 6 more
- D1 (D1 chromosomal protein): (embryonic stage 15, RNA in situ); (embryonic stage 16, RNA in situ); 2 more
- D19A: (embryonic stage 13, RNA in situ); (embryonic stage 15, RNA in situ); 2 more
- DAAM: (embryonic stage 15, RNA in situ); (embryonic stage 14, RNA in situ); 2 more
- dac (dachshund): (embryonic stage 16, RNA in situ); (embryonic stage 13, RNA in situ); 2 more
- dan (distal antenna): (embryonic stage 16, RNA in situ); (embryonic stage 14, RNA in situ); 2 more
- danr: (embryonic stage 16, RNA in situ); (embryonic stage 15, RNA in situ); 2 more
- dao: (embryonic stage 16, RNA in situ); (embryonic stage 14, RNA in situ); 2 more
- dap (dacapo): (embryonic stage 13, RNA in situ); (embryonic stage 15, RNA in situ); 2 more
- Dap160: (embryonic stage 16, RNA in situ); (embryonic stage 14, RNA in situ); 2 more
- DAT: (embryonic stage 15, RNA in situ); (embryonic stage 16, RNA in situ); 2 more
- dati: (embryonic stage 13, RNA in situ); (embryonic stage 15, RNA in situ); 2 more
- dbo: (embryonic stage 13, RNA in situ); (embryonic stage 14, RNA in situ); 2 more
- Dbp80: (embryonic stage 15, RNA in situ); (embryonic stage 13, RNA in situ); 2 more
- dco: (embryonic stage 15, RNA in situ); (embryonic stage 14, RNA in situ); 2 more
- DCTN2-p50: (embryonic stage 16, RNA in situ); (embryonic stage 13, RNA in situ); 2 more
- Ddc: (embryonic stage 16, RNA in situ); (embryonic stage 14, RNA in situ); 2 more
- Deaf1: (embryonic stage 13, RNA in situ); (embryonic stage 14, RNA in situ); 2 more
- Dek: (embryonic stage 16, RNA in situ); (embryonic stage 15, RNA in situ); 2 more
- Delta: (embryonic stage 16, RNA in situ); (embryonic stage 14, RNA in situ); 2 more
- Det (Deterin): (embryonic stage 15, RNA in situ); (embryonic stage 16, RNA in situ); 3 more
- Df31 (Decondensation factor 31): (embryonic stage 13, RNA in situ); (embryonic stage 16, RNA in situ); 2 more
- Dg: (embryonic stage 15, RNA in situ); (embryonic stage 14, RNA in situ); 4 more
- Dgk (Diacyl glycerol kinase): (embryonic stage 14, RNA in situ); (embryonic stage 15, RNA in situ); 2 more
- Diap1: (embryonic stage 13, RNA in situ); (embryonic stage 15, RNA in situ); 2 more
- dimm (dimmed): (embryonic stage 16, RNA in situ); (embryonic stage 15, RNA in situ); 2 more
- DIP-alpha: (embryonic stage 13, RNA in situ); (embryonic stage 14, RNA in situ); 2 more
- DIP-beta: (embryonic stage 16, RNA in situ); (embryonic stage 14, RNA in situ); 2 more
- DIP-gamma: (embryonic stage 15, RNA in situ); (embryonic stage 16, RNA in situ); 2 more
- DIP2: (embryonic stage 11, RNA in situ) PMID:12137943; (embryonic stage 13, RNA in situ) PMID:12137943; 1 more
- Dlc90F: (embryonic stage 15, RNA in situ); (embryonic stage 16, RNA in situ); 2 more
- dlg1: (embryonic stage, immunohistochemistry) PMID:1651169
- Dlip3: (embryonic stage 15, RNA in situ); (embryonic stage 13, RNA in situ); 2 more
- Dll: (embryonic stage 13, RNA in situ); (embryonic stage 15, RNA in situ); 2 more
- dmrt11E: (embryonic stage 14, RNA in situ); (embryonic stage 16, RNA in situ); 2 more
- dmrt99B: (embryonic stage 14, RNA in situ); (embryonic stage 13, RNA in situ); 2 more
- dnk: (embryonic stage 15, RNA in situ); (embryonic stage 14, RNA in situ); 2 more
- Dnz1 (DNZDHHC/NEW1 zinc finger protein 11): (embryonic stage 14, RNA in situ); (embryonic stage 13, RNA in situ); 2 more
- Doa (Darkener of apricot): (embryonic stage 14, immunohistochemistry) PMID:11014821; (embryonic stage 17, RNA in situ) PMID:11014821; 12 more
- dock: (embryonic stage 14, RNA in situ) PMID:8663600; (embryonic stage 14, RNA in situ); 4 more
- dor: (embryonic stage 13, RNA in situ); (embryonic stage 15, RNA in situ); 2 more
- dpa: (embryonic stage 15, RNA in situ); (embryonic stage 15, RNA in situ) PMID:7489728; 7 more
- Dph1 (Diphthamide biosynthesis 1): (embryonic stage 13, RNA in situ); (embryonic stage 14, RNA in situ); 2 more
- Dph2: (embryonic stage 13, RNA in situ); (embryonic stage 15, RNA in situ); 2 more
- dpn: (embryonic stage 16, RNA in situ); (embryonic stage 13, RNA in situ); 2 more
- dpp: (embryonic stage 13, transcript expression) PMID:1908769; (embryonic stage 15, in situ reporter) PMID:1908769
- dpr1: (embryonic stage 13, RNA in situ); (embryonic stage 16, RNA in situ); 2 more
- dpr13: (embryonic stage 16, RNA in situ); (embryonic stage 15, RNA in situ); 2 more
- dpr18: (embryonic stage 13, RNA in situ); (embryonic stage 15, RNA in situ); 2 more
- dpr20: (embryonic stage 13, RNA in situ); (embryonic stage 14, RNA in situ); 2 more
- Dr: (embryonic stage 10, northern) PMID:8887329; (embryonic stage 11, northern) PMID:8887329; 1 more
- Dref: (embryonic stage 15, RNA in situ); (embryonic stage 16, RNA in situ); 2 more
- Drgx: (embryonic stage 13, RNA in situ); (embryonic stage 14, RNA in situ); 2 more
- Drice: (embryonic stage 15, RNA in situ); (embryonic stage 16, RNA in situ); 2 more
- drl: (embryonic stage 14, RNA in situ); (embryonic stage 15, RNA in situ); 2 more
- Dscam1: (embryonic stage 13, RNA in situ); (embryonic stage 14, RNA in situ); 2 more
- Dsp1: (embryonic stage 15, RNA in situ); (embryonic stage 13, RNA in situ); 2 more
- Duba: (embryonic stage 14, RNA in situ); (embryonic stage 16, RNA in situ); 2 more
- Dus2: (embryonic stage 13, RNA in situ); (embryonic stage 15, RNA in situ); 2 more
- dUTPase: (embryonic stage 16, RNA in situ); (embryonic stage 14, RNA in situ); 2 more
- dve: (embryonic stage 16, RNA in situ); (embryonic stage 13, RNA in situ); 3 more
- Dys: (embryonic stage 16, RNA in situ) PMID:15161095; (embryonic stage 15, RNA in situ) PMID:15161095; 1 more
- E(spl)m6-BFM: (embryonic stage, RNA in situ) PMID:10072784
- E(spl)mdelta-HLH: (embryonic stage 14, RNA in situ); (embryonic stage 15, RNA in situ); 2 more
- e(y)3: (embryonic stage 16, RNA in situ); (embryonic stage 15, RNA in situ); 2 more
- E2f1 (E2F transcription factor 1): (embryonic stage 13, RNA in situ) PMID:8537434; (embryonic stage 13, RNA in situ); 9 more
- E2f2: (embryonic stage 14, RNA in situ); (embryonic stage 13, RNA in situ); 2 more
- Eaat1: (embryonic stage 15, northern) PMID:9989583; (embryonic stage 16, northern) PMID:9989583
- ebd1: (embryonic stage 15, RNA in situ); (embryonic stage 14, RNA in situ); 2 more
- ebi: (embryonic stage 14, RNA in situ); (embryonic stage 15, RNA in situ); 2 more
- egg: (embryonic stage 16, RNA in situ); (embryonic stage 13, RNA in situ); 2 more
- eIF2γ: (embryonic stage 15, RNA in situ); (embryonic stage 13, RNA in situ); 2 more
- eIF3b: (embryonic stage 14, RNA in situ); (embryonic stage 13, RNA in situ); 2 more
- eIF3c: (embryonic stage 14, RNA in situ); (embryonic stage 15, RNA in situ); 2 more
- eIF3e: (embryonic stage 16, RNA in situ); (embryonic stage 15, RNA in situ); 2 more
- eIF5: (embryonic stage 15, RNA in situ); (embryonic stage 16, RNA in situ); 2 more
- elB: (embryonic stage 14, RNA in situ); (embryonic stage 16, RNA in situ); 2 more
- elm: (embryonic stage 13, RNA in situ); (embryonic stage 16, RNA in situ); 2 more
- emb: (embryonic stage 13, RNA in situ) PMID:10924475; (embryonic stage 15, RNA in situ) PMID:10924475; 2 more
- emc: (embryonic stage 16, RNA in situ); (embryonic stage 13, RNA in situ); 2 more
- emei: (embryonic stage 14, RNA in situ); (embryonic stage 16, RNA in situ); 2 more
- ems: (embryonic stage 15, RNA in situ); (embryonic stage 13, RNA in situ); 2 more
- en: (embryonic stage 16, RNA in situ); (embryonic stage 14, RNA in situ); 2 more
- ena: (embryonic stage 15, RNA in situ); (embryonic stage 14, RNA in situ); 2 more
- EndoA (Endophilin A): (embryonic stage 16, RNA in situ); (embryonic stage 14, RNA in situ); 2 more
- EndoB: (embryonic stage 13, RNA in situ); (embryonic stage 15, RNA in situ); 2 more
- Epp: (embryonic stage 14, RNA in situ); (embryonic stage 13, RNA in situ); 2 more
- erm: (embryonic stage 14, RNA in situ); (embryonic stage 16, RNA in situ); 3 more
- esc: (embryonic stage 13, RNA in situ) PMID:7577677; (embryonic stage, immunohistochemistry) PMID:7556071
- esg: (embryonic stage 17, in situ reporter) PMID:2558050
- Etl1: (embryonic stage 14, RNA in situ); (embryonic stage 15, RNA in situ); 2 more
- Ets21C: (embryonic stage 16, RNA in situ); (embryonic stage 15, RNA in situ); 2 more
- Ets65A: (embryonic stage 15, RNA in situ); (embryonic stage 14, RNA in situ); 2 more
- Evi5: (embryonic stage 15, RNA in situ); (embryonic stage 14, RNA in situ); 2 more
- ewg: (embryonic stage 13, RNA in situ); (embryonic stage 16, RNA in situ); 2 more
- exd: (embryonic stage 14, RNA in situ); (embryonic stage 13, RNA in situ); 2 more
- exex: (embryonic stage 15, RNA in situ); (embryonic stage 14, RNA in situ); 2 more
- ey: (embryonic stage 15, RNA in situ) PMID:9892673; (embryonic stage 15, RNA in situ); 11 more
- f-cup: (embryonic stage 13, RNA in situ); (embryonic stage 15, RNA in situ); 2 more
- faf: (embryonic stage 15, RNA in situ); (embryonic stage 14, RNA in situ); 2 more
- Fak: (embryonic stage 14, RNA in situ) PMID:10611323; (embryonic stage 16, RNA in situ) PMID:10611323; 2 more
- Fas1: (embryonic stage 16, RNA in situ); (embryonic stage 13, RNA in situ); 2 more
- Fas3: (embryonic stage 14, RNA in situ); (embryonic stage 13, RNA in situ); 2 more
- fd59A: (embryonic stage, transcript expression) PMID:1356269
- fd96Ca: (embryonic stage 16, RNA in situ); (embryonic stage 13, RNA in situ); 2 more
- feo: (embryonic stage 15, RNA in situ); (embryonic stage 13, RNA in situ); 2 more
- Fer1: (embryonic stage 14, RNA in situ); (embryonic stage 16, RNA in situ); 2 more
- Fer2: (embryonic stage 13, RNA in situ); (embryonic stage 16, RNA in situ); 2 more
- Fer3: (embryonic stage 16, RNA in situ); (embryonic stage 13, RNA in situ); 5 more
- Fkbp12: (embryonic stage 17, immunohistochemistry) PMID:30637096
- fkh: (embryonic stage 15, RNA in situ); (embryonic stage 14, RNA in situ); 2 more
- Flacc: (embryonic stage 16, RNA in situ); (embryonic stage 14, RNA in situ); 2 more
- flfl (falafel): (embryonic stage 16, RNA in situ); (embryonic stage 13, RNA in situ); 2 more
- Flo1: (embryonic stage 15, RNA in situ); (embryonic stage 15, RNA in situ) PMID:9573373; 9 more
- Flo2: (embryonic stage 14, RNA in situ); (embryonic stage 13, RNA in situ); 2 more
- FoxK (Forkhead box K): (embryonic stage 15, RNA in situ); (embryonic stage 16, RNA in situ); 2 more
- FoxP: (embryonic stage 13, RNA in situ); (embryonic stage 14, RNA in situ); 2 more
- fra: (embryonic stage 16, RNA in situ); (embryonic stage 15, RNA in situ); 2 more
- Frq1: (embryonic stage 16, RNA in situ); (embryonic stage 15, RNA in situ); 2 more
- fs(1)h: (embryonic stage 14, RNA in situ); (embryonic stage 15, RNA in situ); 2 more
- FucT6: (embryonic stage 13, RNA in situ); (embryonic stage 16, RNA in situ); 2 more
- FucTA: (embryonic stage 15, RNA in situ); (embryonic stage 14, RNA in situ); 2 more
- Fur1: (embryonic stage 16, RNA in situ); (embryonic stage 14, RNA in situ); 2 more
- fuss: (embryonic stage 17, immunohistochemistry) PMID:30730884; (embryonic stage 14, immunohistochemistry) PMID:30730884; 3 more
- fwe: (embryonic stage 14, RNA in situ); (embryonic stage 13, RNA in situ); 2 more
- fz3 (frizzled 3): (embryonic stage 11, in situ reporter) PMID:10498678; (embryonic stage 12, in situ reporter) PMID:10498678; 2 more
- fzy: (embryonic stage 14, RNA in situ); (embryonic stage 16, RNA in situ); 2 more
- GAA1: (embryonic stage 13, RNA in situ); (embryonic stage 16, RNA in situ); 2 more
- Gabat: (embryonic stage 13, RNA in situ); (embryonic stage 16, RNA in situ); 2 more
- Gad1: (embryonic stage 14, RNA in situ); (embryonic stage 13, RNA in situ); 2 more
- galectin: (embryonic stage 14, RNA in situ); (embryonic stage 13, RNA in situ); 2 more
- Galphai: (embryonic stage 15, RNA in situ); (embryonic stage 16, RNA in situ); 2 more
- Galphao: (embryonic stage 14, RNA in situ); (embryonic stage 15, RNA in situ); 2 more
- Galphaq: (embryonic stage 13, RNA in situ); (embryonic stage 15, RNA in situ); 2 more
- Gat (GABA transporter): (embryonic stage 14, RNA in situ); (embryonic stage 16, RNA in situ); 2 more
- gb: (embryonic stage 15, RNA in situ); (embryonic stage 14, RNA in situ); 2 more
- Gbeta13F: (embryonic stage 13, RNA in situ); (embryonic stage 16, RNA in situ); 3 more
- Gbeta5: (embryonic stage 13, RNA in situ); (embryonic stage 14, RNA in situ); 2 more
- gcl: (embryonic stage 15, RNA in situ); (embryonic stage 14, RNA in situ); 2 more
- gcm: (embryonic stage 15, immunohistochemistry) PMID:7553843; (embryonic stage 17, immunohistochemistry) PMID:7553843; 21 more
- Gcn2: (embryonic stage 13, RNA in situ) PMID:9139706; (embryonic stage 14, RNA in situ) PMID:9139706; 3 more
- Gcn5: (embryonic stage 15, RNA in situ); (embryonic stage 14, RNA in situ); 2 more
- Gdi: (embryonic stage 14, RNA in situ); (embryonic stage 15, RNA in situ); 2 more
- Ge-1: (embryonic stage 15, RNA in situ); (embryonic stage 16, RNA in situ); 2 more
- GEFmeso: (embryonic stage 16, RNA in situ); (embryonic stage 13, RNA in situ); 2 more
- Gem2 (Gemin 2): (embryonic stage 13, RNA in situ); (embryonic stage 16, RNA in situ); 2 more
- geminin: (embryonic stage 13, RNA in situ); (embryonic stage 15, RNA in situ); 2 more
- Gen (XPG-like endonuclease): (embryonic stage 13, RNA in situ); (embryonic stage 14, RNA in situ); 2 more
- Gfrl: (embryonic stage 15, in situ reporter) PMID:26053861; (embryonic stage 14, in situ reporter) PMID:26053861; 3 more
- gfzf: (embryonic stage 15, RNA in situ); (embryonic stage 14, RNA in situ); 2 more
- Ggamma1 (G protein gamma subunit 1): (embryonic stage 17, RNA in situ) PMID:7958961
- Gli: (embryonic stage 15, RNA in situ); (embryonic stage 16, RNA in situ); 2 more
- glo: (embryonic stage 16, RNA in situ); (embryonic stage 14, RNA in situ); 2 more
- Glos: (embryonic stage 16, RNA in situ); (embryonic stage 15, RNA in situ); 2 more
- GLS: (embryonic stage 13, RNA in situ); (embryonic stage 16, RNA in situ); 2 more
- GluRIA: (embryonic stage 16, RNA in situ); (embryonic stage 15, RNA in situ); 2 more
- Glut1: (embryonic stage 13, RNA in situ); (embryonic stage 15, RNA in situ); 2 more
- Gmd: (embryonic stage 15, RNA in situ); (embryonic stage 14, RNA in situ); 2 more
- grh: (embryonic stage, RNA in situ) PMID:2606344
- grim: (embryonic stage 16, RNA in situ); (embryonic stage 14, RNA in situ); 2 more
- Grip75: (embryonic stage 14, RNA in situ); (embryonic stage 13, RNA in situ); 2 more
- grn: (embryonic stage 14, RNA in situ) PMID:7559649; (embryonic stage 14, RNA in situ); 9 more
- gro: (embryonic stage 13, RNA in situ); (embryonic stage 14, RNA in situ); 2 more
- gsb-n (gooseberry-neuro): (embryonic stage 16, immunohistochemistry) PMID:8375335; (embryonic stage 13, RNA in situ); 6 more
- Gsc: (embryonic stage 13, RNA in situ); (embryonic stage 13, in situ reporter) PMID:26053861; 12 more
- gt: (embryonic stage 15, RNA in situ); (embryonic stage 13, RNA in situ); 2 more
- Gug: (embryonic stage 15, RNA in situ); (embryonic stage 16, RNA in situ); 2 more
- gukh: (embryonic stage 13, RNA in situ); (embryonic stage 16, RNA in situ); 2 more
- Gyc88E: (embryonic stage 15, RNA in situ) PMID:15159437; (embryonic stage 17, RNA in situ) PMID:15159437; 1 more
- Gyc89Db: (embryonic stage 17, RNA in situ) PMID:15159437; (embryonic stage 14, RNA in situ) PMID:15159437; 3 more
- Hacd2: (embryonic stage 15, RNA in situ); (embryonic stage 13, RNA in situ); 2 more
- hang: (embryonic stage 14, RNA in situ); (embryonic stage 16, RNA in situ); 2 more
- hb: (embryonic stage 15, RNA in situ); (embryonic stage 13, RNA in situ); 2 more
- hbn: (embryonic stage 14, RNA in situ); (embryonic stage 13, RNA in situ); 3 more
- hd (humpty dumpty): (embryonic stage 15, RNA in situ); (embryonic stage 16, RNA in situ); 2 more
- HDAC1: (embryonic stage 16, RNA in situ); (embryonic stage 15, RNA in situ); 2 more
- heca: (embryonic stage 15, in situ reporter) PMID:8575315
- Hel25E: (embryonic stage 16, RNA in situ); (embryonic stage 14, RNA in situ); 2 more
- Hel89B: (embryonic stage 13, immunohistochemistry) PMID:8774890; (embryonic stage 15, immunohistochemistry) PMID:8774890; 9 more
- Hem: (embryonic stage 17, northern) PMID:7643388
- heph: (embryonic stage 13, RNA in situ); (embryonic stage 16, RNA in situ); 2 more
- her: (embryonic stage 14, RNA in situ); (embryonic stage 15, RNA in situ); 2 more
- Hey: (embryonic stage 16, RNA in situ); (embryonic stage 13, RNA in situ); 2 more
- hfp: (embryonic stage 16, RNA in situ); (embryonic stage 14, RNA in situ); 2 more
- HGTX: (embryonic stage 15, RNA in situ) PMID:12128210; (embryonic stage 15, RNA in situ); 12 more
- hh: (embryonic stage 13, in situ reporter) PMID:11959822
- hid: (embryonic stage 14, RNA in situ); (embryonic stage 13, RNA in situ); 2 more
- hig (hikaru genki): (embryonic stage 16, RNA in situ); (embryonic stage 13, RNA in situ); 2 more
- His2Av: (embryonic stage 16, RNA in situ); (embryonic stage 14, RNA in situ); 2 more
- hkb: (embryonic stage 14, RNA in situ); (embryonic stage 16, RNA in situ); 2 more
- HLH3B: (embryonic stage 14, RNA in situ); (embryonic stage 16, RNA in situ); 2 more
- HLH4C: (embryonic stage 13, RNA in situ); (embryonic stage 14, RNA in situ); 2 more
- Hmg-2: (embryonic stage 13, RNA in situ); (embryonic stage 16, RNA in situ); 2 more
- HmgD: (embryonic stage 13, RNA in situ); (embryonic stage 15, RNA in situ); 2 more
- HmgZ: (embryonic stage 13, RNA in situ); (embryonic stage 16, RNA in situ); 2 more
- Hmu: (embryonic stage 14, RNA in situ); (embryonic stage 16, RNA in situ); 2 more
- Hmx: (embryonic stage 14, RNA in situ); (embryonic stage 16, RNA in situ); 2 more
- hng2: (embryonic stage 13, RNA in situ); (embryonic stage 14, RNA in situ); 2 more
- homer: (embryonic stage 14, RNA in situ); (embryonic stage 13, RNA in situ); 2 more
- Hou: (embryonic stage 16, RNA in situ); (embryonic stage 13, RNA in situ); 2 more
- HP1b: (embryonic stage 14, RNA in situ); (embryonic stage 16, RNA in situ); 2 more
- HP1c: (embryonic stage 14, RNA in situ); (embryonic stage 16, RNA in situ); 2 more
- Hpf1: (embryonic stage 16, RNA in situ); (embryonic stage 15, RNA in situ); 2 more
- HPS4: (embryonic stage 15, RNA in situ); (embryonic stage 16, RNA in situ); 2 more

Structure: embryonic brain
Brain of the embryo, consisting of the protocerebrum, deutocerebrum and tritocerebrum (Urbach and Technau, 2003; Crews, 2019). It develops from the procephalic neurogenic region (Urbach and Technau, 2003).
Identifier: FBbt:00001060
Parent terms: is a supraesophageal ganglion; is a brain; is a anterior ectoderm derivative; part of presumptive embryonic/larval central nervous system
Child terms with annotated genes: embryonic supraesophageal neuromere (21); embryonic dorsal procephalic subperineural glial cell (1); embryonic central brain (268)
